ICD10:E215
Homo sapiens, DISEASES (Jensen lab), knowledge channel; confidence from 1 to 5

Genes annotated directly (1):
- CDC73 (cell division cycle 73): confidence 5, MedlinePlus
